Organism: Mus musculus
Source: miEAA, miRTarBase mature

microRNAs (6):
- mmu-miR-717
- mmu-miR-3082-5p
- mmu-miR-3097-3p
- mmu-miR-674-5p
- mmu-miR-509-5p
- mmu-miR-3473d

microRNA set: Cyp2e1
